BRCA1-A complex
Canis lupus familiaris, Gene Ontology annotations

A protein complex that contains the BRCA1-BARD1 heterodimer, RAP80/UIMC1, BRCC3/BRCC36, BRE/BRCC45, FAM175A/CCDC98/Abraxas and MERIT40/NBA1, and specifically recognizes and binds K63-linked polyubiquitin chains present on histone H2A and H2AX at DNA damage sites.

Identifier: GO:0070531
Parent terms: is a nuclear protein-containing complex
Aspect: cellular component
Evidence codes: IBA biological aspect of ancestor; IEA electronic annotation

Genes annotated directly (4):
- LOC610150 (lys-63-specific deubiquitinase BRCC36-like): part of, IEA; IBA
- UIMC1 (ubiquitin interaction motif containing 1): part of, IEA; IBA
- BABAM1 (BRISC and BRCA1 A complex member 1): part of, IEA; IBA
- BRCA1 (BRCA1 DNA repair associated): part of, IBA; IEA

Genes annotated directly: part of, IEA (7):
LOC102156002 ABRAXAS1 TNKS2 BABAM2 FUNDC2 BARD1 MTPN
